Organism: Homo sapiens
Source: DisGeNET, all sources
Class: Disease or Syndrome

Score below 0.1, mostly text-mined (28):
- VEGFA (vascular endothelial growth factor A)
- TNF (tumor necrosis factor)
- ANXA5 (annexin A5)
- AVP (arginine vasopressin)
- BCL2 (BCL2 apoptosis regulator)
- CD14 (CD14 molecule)
- CD36 (CD36 molecule (CD36 blood group))
- EPO (erythropoietin)
- GLI3 (GLI family zinc finger 3)
- IFNG (interferon gamma)
- IL6 (interleukin 6)
- CXCL10 (C-X-C motif chemokine ligand 10)
- LPA (lipoprotein(a))
- SMAD2 (SMAD family member 2)
- MB (myoglobin)
- NOS3 (nitric oxide synthase 3)
- SERPINE1 (serpin family E member 1)
- PCBD1 (pterin-4 alpha-carbinolamine dehydratase 1)
- CCL2 (C-C motif chemokine ligand 2)
- CXCL12 (C-X-C motif chemokine ligand 12)
- VCAM1 (vascular cell adhesion molecule 1)
- CXCR4 (C-X-C motif chemokine receptor 4)
- APLN (apelin)
- ADIPOQ (adiponectin, C1Q and collagen domain containing)
- NR1H3 (nuclear receptor subfamily 1 group H member 3)
- CARD9 (caspase recruitment domain family member 9)
- MAP1LC3B (microtubule associated protein 1 light chain 3 beta)
- MIR2909 (microRNA 2909)

Disease: Coronary Occlusion
UMLS: C0151814
